DPT+ Fibroblast Cell Of bladder - Urinary Bladder
Homo sapiens, Enrichr library HuBMAP ASCTplusB augmented 2022

Set type: marker genes of a cell type
Resource: https://hubmapconsortium.github.io/ccf-asct-reporter/

Genes (101):
- IL1RAPL1 (interleukin 1 receptor accessory protein like 1)
- CBLN4 (cerebellin 4 precursor)
- DPT (dermatopontin)
- BMP5 (bone morphogenetic protein 5)
- RTL3 (retrotransposon Gag like 3)
- FOLR2 (folate receptor beta)
- LYVE1 (lymphatic vessel endothelial hyaluronan receptor 1)
- WDFY4 (WDFY family member 4)
- MYH8 (myosin heavy chain 8)
- MYH7 (myosin heavy chain 7)
- MYBPC1 (myosin binding protein C1)
- COL6A6 (collagen type VI alpha 6 chain)
- MYH3 (myosin heavy chain 3)
- MYOZ2 (myozenin 2)
- GIMAP5 (GTPase, IMAP family member 5)
- SMYD1 (SET and MYND domain containing 1)
- MYL2 (myosin light chain 2)
- SOX17 (SRY-box transcription factor 17)
- ZNF536 (zinc finger protein 536)
- HBB (hemoglobin subunit beta)
- CILP (cartilage intermediate layer protein)
- NRAP (nebulin related anchoring protein)
- ASPN (asporin)
- ASB5 (ankyrin repeat and SOCS box containing 5)
- MS4A14 (membrane spanning 4-domains A14)
- ELN (elastin)
- NSG2 (neuronal vesicle trafficking associated 2)
- MYL1 (myosin light chain 1)
- FMOD (fibromodulin)
- HPGDS (hematopoietic prostaglandin D synthase)
- AC007906.1
- RP11-712B9.6
- C7 (complement C7)
- RGS1 (regulator of G protein signaling 1)
- MYOG (myogenin)
- GIMAP8 (GTPase, IMAP family member 8)
- MNDA (myeloid cell nuclear differentiation antigen)
- F13A1 (coagulation factor XIII A chain)
- NXPE1 (neurexophilin and PC-esterase domain family member 1)
- PIK3R6 (phosphoinositide-3-kinase regulatory subunit 6)
- MYL3 (myosin light chain 3)
- AGTR2 (angiotensin II receptor type 2)
- FGF10 (fibroblast growth factor 10)
- DEFA3 (defensin alpha 3)
- SIGLEC1 (sialic acid binding Ig like lectin 1)
- CCL21 (C-C motif chemokine ligand 21)
- DCN (decorin)
- CACNA1S (calcium voltage-gated channel subunit alpha1 S)
- C1QB (complement C1q B chain)
- DKK2 (dickkopf Wnt signaling pathway inhibitor 2)
- KCNA1 (potassium voltage-gated channel subfamily A member 1)
- VCAM1 (vascular cell adhesion molecule 1)
- CD1C (CD1c molecule)
- CLEC3B (C-type lectin domain family 3 member B)
- AP000857.2
- PLN (phospholamban)
- RTL1 (retrotransposon Gag like 1)
- OGN (osteoglycin)
- MEOX2 (mesenchyme homeobox 2)
- CHRM2 (cholinergic receptor muscarinic 2)
- CDH19 (cadherin 19)
- CASQ2 (calsequestrin 2)
- OLFM4 (olfactomedin 4)
- TPSAB1 (tryptase alpha/beta 1)
- LY86 (lymphocyte antigen 86)
- GIMAP6 (GTPase, IMAP family member 6)
- CTSG (cathepsin G)
- SCN7A (sodium voltage-gated channel alpha subunit 7)
- RANBP3L (RAN binding protein 3 like)
- C1QA (complement C1q A chain)
- LRRC77P (leucine rich repeat containing 77, pseudogene)
- CNTN6 (contactin 6)
- PODN (podocan)
- MRC1 (mannose receptor C-type 1)
- KCNA6 (potassium voltage-gated channel subfamily A member 6)
- FGF6 (fibroblast growth factor 6)
- CTD-2265D6.2
- CLEC14A (C-type lectin domain containing 14A)
- TBX5 (T-box transcription factor 5)
- MEOX1 (mesenchyme homeobox 1)
- TMEM252 (transmembrane protein 252)
- FGF9 (fibroblast growth factor 9)
- PPBP (pro-platelet basic protein)
- MMRN1 (multimerin 1)
- CNTNAP4 (contactin associated protein family member 4)
- SGCD (sarcoglycan delta)
- ADCYAP1 (adenylate cyclase activating polypeptide 1)
- POSTN (periostin)
- MYF6 (myogenic factor 6)
- TTN (titin)
- PRDX3P4 (peroxiredoxin 3 pseudogene 4)
- ZBTB16 (zinc finger and BTB domain containing 16)
- ADH1B (alcohol dehydrogenase 1B (class I), beta polypeptide)
- MYBPH (myosin binding protein H)
- ADORA3 (adenosine A3 receptor)
- MYH11 (myosin heavy chain 11)
- C1QC (complement C1q C chain)
- SPARCL1 (SPARC like 1)
- COL3A1 (collagen type III alpha 1 chain)
- TXLNB (taxilin beta)
- FIBIN (fin bud initiation factor homolog)
